Transcription factor: TOPORS (TOP1 binding arginine/serine rich protein, E3 ubiquitin ligase)
Species: Homo sapiens
Database: ChEA3 tissue library, endocrine glands
Content: genes co-expressed with the factor in samples of this tissue

Co-expressed genes (300):
ZBTB11, WDR47, ZBTB34, ZNF317, ZNF695, GNL2, ARL5B, HMGB1P14, RBM27, RP4-814D15.1, RLF, GNG12, RBM15, REV3L, NUP153, OCLM, NUP58, ZNF441, CHD1, E2F3, ZNF281, SEC61A2, NPAT, EIF5A2, RAPGEF6,
MTND4P32, RP11-393I2.2, LIN54, NUFIP2, GAS2L3, M6PR, CTBP2P8, SHOX2, NEMP1, ZKSCAN8, MKLN1, ATAD2, AGFG1, LCORL, RASAL2, MTND5P26, RALGAPA1P1, RP11-575G13.2, KPNA4, CELF1, PLEKHF2, ARL8B, ZNF35, ARL13B, MFAP3,
CCNT1, ZBTB6, CKS1BP3, PEX13, HNRNPK, FERP1, RP11-18B3.2, NEU1, IFRD1, DYRK3, RAD17P2, SOCS4, BAIAP2L1, B3GNT5, RCOR1, RBM24, SLC19A2, RPL21P121, LTN1, CTD-2540L5.9, RP11-392O18.2, FEM1C, GEM, BLZF1, ZNF473,
ZNF670, RPL23AP30, RP11-225N10.3, PI4K2A, PTBP3, YES1, DTL, VMA21, ELL, ETF1, ATP6V1B2, SRFBP1, ZNF292, RAD18, RPL7AP65, C4orf46, VEZF1, RP11-235P11.1, FANCB, UTP23, SENP1, CBL, ZNF627, PLD6, RAB8B,
GS1-124K5.12, RP11-272L13.4, FERMT2, CLTC, SET, HASPIN, RBM12, RP11-767N6.2, TMPRSS15, ZNF367, ADNP2, DUTP2, PVR, HACD2, HEXB, PTAR1, TEX10, RLIM, GAPVD1, LAMP2, RRAGD, RRN3, CTDSPL2, ZNF878, BAG4,
MTATP6P19, RBM48P1, FSD1L, URB2, TAS2R46, CBX5P1, KLHL11, ARHGAP5, FRAT2, COX6A1P2, RC3H1, TMEM38B, FAM111B, GPR3, RP11-673E1.3, MOB1A, RBL1, SGPP1, SDCBP, ZNF887P, FOXN2, CUL2, ZNF654, DMRTA1, MTCYBP32,
AL590235.1, GCNT7, FOXJ3, XRCC3, PAXBP1, TATDN1P1, ADAM20, MTPN, OR2L1P, PSMD8, STK4, PAICSP1, CLDND1, EAF1, GCNT2, QSOX2, RP11-114M5.1, HEATR1, AC092641.2, CDK2, ANKRD17, SLC3A2, MAGEA12, DDX20, CTD-2269E23.2,
GNA13, PHB1P12, LRRC8E, YWHAG, LPIN2, MARK2P8, MYSM1, NCR3LG1, EPHA5, ZC3H11A, OR4F13P, DDX6, PPP1R15A, NFYA, MMP16, RP11-45M22.4, SUCLA2P2, ULBP3, MAGEC2, POLA1, ADAM21, E2F1, RP11-406H23.5, ACER3, ZBTB9,
KYAT1, MCM7, LINS1, ARRDC4, TAS2R18P, ADAM17, PDHA1P1, AC007279.2, ODC1, ILRUN, ZNF146, PPP1R12A, AMD1, WDR49, TAF9, MXD1, ZFYVE1, KIF24, SLK, CTD-2410N18.5, MAGEA2, SCML1, MAGEA3, H2BP1, TWSG1,
MAGEA1, ZNF433, RP11-201O14.1, FBXO33, AC009022.1, RPP30, KBTBD11-OT1, SRP54, RPRD1B, TCF24, CCNT2, ZSCAN20, GORAB, TIPARP, CDC25A, USP36, TET1P1, NXT2, TYRO3P, PTGS2, ZNF484, MAGEA2B, MTND4P15, HIF1A, POLR3D,
VAPA, BAZ1B, ATG14, COQ10BP2, RP3-522J7.5, UHMK1, DOHH, SRPK2, BLTP3B, MED1, CFHR3, UBQLN1, PRPS1P2, PANK3, SEPTIN7P6, YME1L1, PPP1R15B, POU5F1P4, RP11-959I15.1, SAR1A, SYNJ1, AC073091.2, OSTM1, SIRT1, TFRC,
RP11-529H22.1, HELLS, ZNF451, TCERG1, KIRREL1, RP11-1070B7.2, NCAPG2, RP11-1070B7.3, NFIL3, RP11-30L15.4, AP004290.1, ALKBH1, ZNF700, MIPEPP1, SLBP, DZIP1L, ZNF800, PWWP2A, RP11-30H9.1, KCTD4, SCYL2, H2AC15, CTD-2522E6.4, MTCO2P19, CRYZP1
